Organism: Homo sapiens
Source: Harmonizome dataset HMDB Metabolites of Enzymes
Set type: metabolite
Association: protein-metabolite associations by manual literature curation
Measurement: association by literature curation

Genes (108):
DGAT2L6 AWAT2 PNLIPRP1 PLCB1 CDC42BPG CEL SLC27A1 CHPT1 DGKG SGMS1 PLCZ1 PRKD3 PLPP1 CDS2 PRKCA UNC13C DAGLB PRKCI PRKCD MOGAT2 UNC13B DGAT1 AGK ARAF PRKCQ
RASGRP4 RASGRP1 PNLIPRP3 PNPLA3 PRKCB PLPP2 CIT DGKI PCYT1A DAGLA PNPLA2 DGKD DEF8 ARHGEF28 LIPF PRKCE PLCB4 DGKE CDIPT PRKCG PLCG2 UNC13A PLEKHM3 PRKCH PRKD1
CDC42BPB PLCD4 RAPGEF2 KSR2 DGKH ROCK2 GAL3ST1 DGKA LIPC SGMS2 ROCK1 PNLIPRP2 PLCH2 AKAP13 MYO9B VAV2 GMIP TRPC7 DGAT2 STAC3 BRAF PLCE1 PLCH1 TRPC6 CDS1
PRKD2 RAF1 ARHGAP45 DGKB LIPE KSR1 LPL RASGRP2 MOGAT3 TRPC3 TNS2 PLCD1 PGS1 AWAT1 PLEKHM1 CDC42BPA VAV3 DGKK PLCG1 PLCB2 RASSF1 LIPG PNLIP PRKCZ MOGAT1
DGKQ PITPNM1 PLCD3 ARHGEF2 PLPP3 PLCB3 PNPLA4 ARHGAP29

Set: DG(22:5n6/0:0/22:5n3)
Link: http://www.hmdb.ca/metabolites/HMDB56364
